Organism: Homo sapiens
Source: Enrichr library DisGeNET
Set type: genes associated with a disease
Resource: https://www.disgenet.org

Genes (16):
- CCL2 (C-C motif chemokine ligand 2)
- AGT (angiotensinogen)
- UTS2 (urotensin 2)
- ACE (angiotensin I converting enzyme)
- PDGFRA (platelet derived growth factor receptor alpha)
- MYL3 (myosin light chain 3)
- ADRB1 (adrenoceptor beta 1)
- ACTN2 (actinin alpha 2)
- COL3A1 (collagen type III alpha 1 chain)
- SIRT4 (sirtuin 4)
- UTS2R (urotensin 2 receptor)
- VCL (vinculin)
- SP110 (SP110 nuclear body protein)
- CCN2 (cellular communication network factor 2)
- TGFB1 (transforming growth factor beta 1)
- ACE2 (angiotensin converting enzyme 2)

Gene list: Endomyocardial Fibrosis
